PD180643
Homo sapiens, Probes & Drugs

Targets (11):
- CA1 (carbonic anhydrase 1): biochemical pActivity 4.91
- CA12 (carbonic anhydrase 12): biochemical pActivity 4.98
- CA13 (carbonic anhydrase 13): biochemical pActivity 5.25
- CA14 (carbonic anhydrase 14): biochemical pActivity 5.11
- CA15: biochemical pActivity 5.32
- CA2 (carbonic anhydrase 2): biochemical pActivity 5.11
- CA4 (carbonic anhydrase 4): biochemical pActivity 4.55
- CA5A (carbonic anhydrase 5A): biochemical pActivity 5.11
- CA5B (carbonic anhydrase 5B): biochemical pActivity 5.14
- CA7 (carbonic anhydrase 7): biochemical pActivity 5.43
- CA9 (carbonic anhydrase 9): biochemical pActivity 5.21
